Compound: ETOMIDATE
Species: Homo sapiens
Database: DGIdb

Targets (17):
- GABRG2 (gamma-aminobutyric acid type A receptor subunit gamma2): positive modulator; ChEMBL, DTC
- GABRB2 (gamma-aminobutyric acid type A receptor subunit beta2): positive modulator; ChEMBL, DTC
- GABRA1 (gamma-aminobutyric acid type A receptor subunit alpha1): positive modulator; ChEMBL, DTC, TEND, TdgClinicalTrial
- GABRA4 (gamma-aminobutyric acid type A receptor subunit alpha4): positive modulator; ChEMBL, DTC
- GABRA6 (gamma-aminobutyric acid type A receptor subunit alpha6): positive modulator; ChEMBL, DTC
- GABRA3 (gamma-aminobutyric acid type A receptor subunit alpha3): positive modulator; ChEMBL, DTC
- GABRA5 (gamma-aminobutyric acid type A receptor subunit alpha5): positive modulator; ChEMBL, DTC
- GABRB1 (gamma-aminobutyric acid type A receptor subunit beta1): positive modulator; ChEMBL, DTC
- GABRG3 (gamma-aminobutyric acid type A receptor subunit gamma3): positive modulator; ChEMBL, DTC, TTD
- GABRG1 (gamma-aminobutyric acid type A receptor subunit gamma1): positive modulator; ChEMBL, DTC
- GABRP (gamma-aminobutyric acid type A receptor subunit pi): positive modulator; ChEMBL, DTC
- GABRB3 (gamma-aminobutyric acid type A receptor subunit beta3): positive modulator; ChEMBL, DTC
- ADRA2B (adrenoceptor alpha 2B): TEND, TdgClinicalTrial
- GABRQ (gamma-aminobutyric acid type A receptor subunit theta): positive modulator; ChEMBL, DTC
- GABRA2 (gamma-aminobutyric acid type A receptor subunit alpha2): positive modulator; ChEMBL, DTC
- GABRE (gamma-aminobutyric acid type A receptor subunit epsilon): positive modulator; ChEMBL, DTC
- GABRD (gamma-aminobutyric acid type A receptor subunit delta): positive modulator; ChEMBL, DTC
